post-mRNA release spliceosomal complex
Saccharomyces cerevisiae S288C, Gene Ontology annotations

A spliceosomal complex that is formed following the release of the spliced product from the post-spliceosomal complex and contains the excised intron and three snRNPs, either U2 or U12, U5, and either U6 or U6atac.

Identifier: GO:0071014
Parent terms: is a spliceosomal complex
Child terms with annotated genes: U2-type post-mRNA release spliceosomal complex (5)
Aspect: cellular component
Evidence codes: IBA biological aspect of ancestor; IDA direct assay; IEA electronic annotation; IMP mutant phenotype

Genes annotated directly (6):
- CLF1 (Clf1p): part of, IBA
- PRP43 (DEAH-box ATP-dependent RNA helicase PRP43): part of, IMP PMID:11886864; IEA
- ISY1 (Isy1p): part of, IDA PMID:10094305; IBA; IEA
- SYF1 (mRNA splicing protein SYF1): part of, IBA
- DRN1 (Drn1p): part of, IBA
- PRP45 (mRNA splicing protein PRP45): part of, IDA PMID:12554883

Further genes annotated to more specific terms (3):
- SPP382 (mRNA splicing protein SPP382)
- NTR2 (Ntr2p)
- SYF2 (Syf2p)
